# Bundle-Branch Block

Organism: Homo sapiens
Source: Harmonizome dataset DisGeNET Gene-Disease Associations
Set type: disease
Association: gene-disease associations curated from genetic association studies
Measurement: genetic association by data aggregation from genome-wide association and other genetic association studies

Genes (12):
GPC4, GPC3, RAF1, TRPM4, SCN5A, GLA, NPRL3, SCN1B, CTNNA3, BRAF, PTPN11, NKX2-5

Link: https://www.disgenet.org/browser/0/1/0/C0006384
